PMC5678157-41598 2017 15347 MOESM7 ESM.xls-hESCs Vs HFs down-Unnamed 0
Homo sapiens, Enrichr library Rummagene signatures

Study: PMC5678157
Set type: gene sets mined from supplementary tables of open-access papers
Resource: https://rummagene.com/

Labelled down (427):
APPL1, ITGA5, RPL23A, RPS21, CTSV, RPS23, KPNB1, ATP6V1D, PPP2CB, ATP6V1G1, RPS8, EPS15L1, GNS, DYNC1H1, UBE2V2, ACTR1A, RPS4X, TCIRG1, PSMD4, RTN4, PPP2R2A, LGALS3, RPN1, PSMB7, MYDGF,
RPS12, GSK3A, COL6A2, PSMD2, RPL27A, ARHGDIA, ETF1, ARPC5L, PSMA3, CD151, VKORC1, EIF2S2, PSMC2, HSP90AA1, CDC42, AP3B1, RPS13, GSK3B, ATP6V0D1, PSMA7, COPA, EIF3B, STT3A, COPB1, BCAP31,
STUB1, CCT2, PFDN5, HSPG2, CD81, EIF3G, PFDN4, RAB3B, KRAS, ATP6V1F, RASA1, RPS6, SRGAP1, COL1A2, ATP6V0C, YWHAB, ELOB, RELA, CFL2, TUBB2A, EIF4G2, RPL14, HSPA5, AGA, EIF3K,
TXNDC5, HEXB, DCTN2, RPL36A, EEA1, CDH2, VCL, RAB5B, ACTN4, EGFR, EIF4G3, PSMB2, PSMB1, RPS15A, EIF3D, PSMC6, RPS9, ROCK1, MAPK1, SLC25A12, CAPN2, LMO7, TUBA1C, PRKAA1, COPB2,
TCP1, ITGA2, CCT3, ERAP1, TFG, RHOG, GMPPA, LAMP1, PSMB3, RAB3A, COL1A1, ATP6V0A1, PSMD14, EIF2S3B, PMM2, EXOC3, PLXNB2, GAK, ITGB1, B2M, ARFGAP1, SHC1, RRAS, PTPN1, SEC24C,
UBE2N, PSMA1, SEC11A, RPL24, LAMB1, GYS1, RPL28, STIM1, RPL23, EIF4B, PSMC5, ARFGAP3, RPL26L1, UBE2M, RAB4A, UBA6, RPS17, CTSL, CLTA, PAK2, BAX, DNAJB11, GMPPB, KPNA4, SH3GLB1,
YWHAZ, PSMD11, ITCH, WFS1, TBCC, SEC61B, SEC23A, PSMD7, UBE2NL, SSR4, RPL12, MAP2K2, MARCKS, HSPB1, PITPNA, DPM1, EXOC7, RPL7A, EHD2, ARCN1, PDCD6IP, PSMD12, BID, CCT8, SPCS3,
ARPC4, KIF5B, CRK, AP2M1, RPLP1, RPL22L1, RPL27, VBP1, CTTN, PSMA2, VASP, CDC37, RPS27A, RPS18, TUBB6, NAPA, ATP6V1E1, CLTB, NCKAP1, CDK4, CACNA2D1, NPEPPS, RAC1, ARAF, CTSZ,
EIF2S3, EXOC1, CAB39, LMNA, PIGS, THY1, ARF6, EEF1D, SEC24B, CTSA, CSNK1A1, CAPZA1, EEF1G, EIF3E, ABCC4, ROCK2, IGF2R, PSMB4, DCTN1, EIF3I, PRKAR1A, MYO5A, PSMB5, CHMP5, HSPA8,
EIF4A1, RPS11, RPS27L, EXOC2, RPL18, VPS4A, VAMP7, PSME1, ALG5, MRC2, EHD4, SEC61A1, RPL29, ARPC1B, CYFIP1, SQSTM1, RPS5, RPLP0, PRKAR2A, RPS14, ANXA1, TUBB3, ITGAV, PDGFRB, PARVA,
SSR3, NMT1, PSMA5, HSP90AA4P, STAM, VIM, TFRC, SH3GL1, ITGA3, RPL34, ATP6V1B2, DAD1, STX12, RPL13, PSMC3, ILK, JAK1, SRP19, PYGB, EIF4H, EPHA2, CHUK, RPLP2, CCT7, EIF2B1,
UBR4, COPG1, RPL32, EIF2B2, ARHGAP35, PSMD5, TGOLN2, CNOT12, RPS29, PIK3C3, RPL18A, MGAT1, GNG12, LNPEP, EEF2, TAP1, VPS4B, AP1M1, STAT3, ARPC2, AP2A1, COPE, PVR, CFL1, FZD7,
RPLP0P6, RPL30, PSMC1, DNM3, EHD1, EIF3F, MAVS, AP3S1, EIF3J, SRPRB, COPZ1, RAB5C, GALNT2, EIF2S1, RPL10A, LMAN1, CCT5, PSMD13, RDX, PRKCSH, FLNA, RPL11, COL5A1, GLS, ARHGEF17,
TRIM25, ISG15, PFN2, RPL17, DPP4, PFDN2, AP2A2, RPL19, EEF1A1P5, RAP1A, ARSB, DNAJC3, RPL35A, CAP1, EIF3H, PFDN6, CCT6A, CTSB, DBNL, EIF5, PIN1, EIF2B5, RPS2, SEC24D, NSF,
PICALM, RPL4, RHOC, EPN1, UGGT1, HSPA1B, PDIA3, GBF1, IQGAP1, THBS1, EIF5B, YWHAQ, SNX9, KIF3B, CD99, ARPC5, ARPC1A, ZYX, ACTB, MSN, SRP68, SLC38A2, PFN1, BAD, CAPZA2,
ACTN2, WDR1, RPL38, CLTC, UBA1, RPS24, RPL8, PSMD3, RAB11FIP5, PSME3, RPS16, RPL36, MYL9, SRPRA, RPS19, CALR, RPS7, EXOC8, RPL26, CALU, PSMD6, ATP6V1A, CNTNAP1, EXOC5, MAP2K3,
EXOC4, MYH9, HEBP1, IPO5, HGS, PSMF1, COL6A1, EEF1A1, PRKCA, DDOST, STAT1, TLN1, DVL2, SRP72, PSMA6, SCARB2, PSME2, SPARC, PIP4K2B, EIF3A, LSM1, CCT4, RPS28, GPC1, PFDN1,
RPS3, GTF2F2
